microRNA set: heart trabecula formation (GO:0060347)
Species: Rattus norvegicus
Database: miEAA, GO Annotations indirect mature

microRNAs (1):
rno-miR-133a-5p
